Gene set: commitment
Species: Homo sapiens
Database: Harmonizome dataset GeneRIF Biological Term Annotations
Set type: biological term
Association: gene-biological term associations from literature-supported statements describing functions of genes
Measurement: association by literature curation

Genes (127):
AKT1 ARX ATM AURKA AVPR1A BAX BMP2 CASP8 CCN5 CD19 CD7 CDH2 CDKN1B CEBPA CEBPB CEBPE CEMP1 CENPF CST3 CTNNB1 CTSD CTSS CUL3 DDIT3 DICER1
DLL1 DROSHA DTNA DYNLL1 EBF1 ELK1 ERAP1 ESR1 FGF1 FGFR1 FLT4 FOXO1 FOXP3 FUS GATA1 GATA3 GLRX2 GMFG GPR143 GRM4 HBEGF HDAC1 HDAC3 HIF1A HOXA10
HOXA9 HSP90AA1 IFNA1 IFNG IGF1R IKZF1 IL12B IL2RG IL4 IL6 IRF3 IRF5 ITGA2B JAK2 KDM4B KDM6B KIT KLF1 KLRC1 KMT2A LAMA3 LAMB3 LAMC2 MAPK1 MAPK3
MCAM MIR106A MIR140 MIR17 MIR203A MME MTOR MYB NEWENTRY NOTCH1 NOX4 NUCB2 P2RY4 PAX3 PAX7 PGLYRP1 PKD1 PRKCA PRKCB PRKCD PTEN RAC1 RHOA ROR2 RORC
RUNX1 SATB1 SELL SNAI2 SOX9 SP7 SPIB SQSTM1 TBX21 TFE3 TGFB1 TGFBR2 TMEM88 TNFRSF11A TNFRSF9 TP63 TRA TRAF2 TRB TRD TRG TSC22D3 TWIST1 UPF1 VEGFC
ZBTB7B ZNF521
